Organism: Rattus norvegicus
Source: Rat Genome Database, Mammalian Phenotype annotations

Genes whose perturbation gives this phenotype (3):
- Add3 (adducin 3): PMID:32029431
- Lepr (leptin receptor): PMID:30278832; PMID:28746409; PMID:10901178
- Sod3 (superoxide dismutase 3): PMID:31972339

Phenotype: renal cast
any of the various casts formed from gelled protein precipitated in the distal convoluted tubules and collecting ducts of nephrons and molded to the tubular or duct lumen which dislodge and pass into the urine; types named for their constituent material include acellular casts (e.g. granular, hyaline, waxy, or fatty casts) and cellular casts (e.g. red or white blood cell casts)
Identifier: MP:0011402
Synonyms: renal tubular cast; renal tubule cast; urinary cast
Parent terms: is a abnormal nephron morphology
